Gene list: phosphotransferase activity, for other substituted phosphate groups (GO:0016780)
Species: Drosophila melanogaster
Database: FlyEnrichr library GO Molecular Function 2018
Set type: genes annotated to a Gene Ontology molecular function

Genes (13):
Alg7 bbc CG13978 CG32099 CG33116 CG4907 CG5342 CG6790 CG7149 Gnptab PIG-N PIG-O SMSr
